# Arterial Occlusive Diseases

Organism: Homo sapiens
Source: Rat Genome Database disease ontology annotations
Further genes annotated only to more specific terms: 818
Evidence codes: EXP inferred from experiment; IAGP association of genotype and phenotype; IEP expression pattern; ISO sequence orthology

Pathological processes which result in the partial or complete obstruction of ARTERIES. They are characterized by greatly reduced or absence of blood flow through these vessels. They are also known as arterial insufficiency.

Genes annotated directly (19):
- CFD (complement factor D): IEP PMID:22721676
- FDXR (ferredoxin reductase): IEP PMID:22721676
- GDF10 (growth differentiation factor 10): IEP PMID:22721676
- GPC3 (glypican 3): IEP PMID:22721676
- ITGB3 (integrin subunit beta 3): ISO PMID:16793666
- ITLN1 (intelectin 1): IEP PMID:22721676
- LUM (lumican): disease progression, IEP PMID:22721676
- MIR143 (microRNA 143): treatment, IEP PMID:28057086
- MMP28 (matrix metallopeptidase 28): IEP PMID:22721676
- MTHFR (methylenetetrahydrofolate reductase): IAGP PMID:10477457
- NNMT (nicotinamide N-methyltransferase): disease progression, IEP PMID:22721676
- PLAT (plasminogen activator, tissue type): EXP from CTD PMID:15557913
- PLAU (plasminogen activator, urokinase): EXP from CTD PMID:15557913
- PTGIS (prostaglandin I2 synthase): exacerbates, IAGP PMID:28108096
- SERPINA3 (serpin family A member 3): IAGP from ClinVar PMID:1618300
- SERPINA5 (serpin family A member 5): IEP PMID:22721676
- TSPAN8 (tetraspanin 8): IEP PMID:22721676
- TXN (thioredoxin): IEP PMID:15694802
- ZC3H12A (zinc finger CCCH-type containing 12A): EXP from CTD PMID:22196138

Identifier: DOID:9006474
Synonyms: arterial obstructive disease; arterial obstructive diseases; arterial occlusive disease
Parent terms: is a artery disease
Child terms with annotated genes: thromboangiitis obliterans (7); carotid stenosis (44); Moyamoya disease (10); mesenteric vascular occlusion (4); arteriosclerosis (796); renal artery obstruction (3); retinal artery occlusion (5); Fibromuscular Dysplasia (2); Pulmonary Artery Stenosis (14); small artery occlusion (1); Grange Syndrome (1)
